GO term: histone H3K9 methyltransferase activity
Species: Bos taurus
Database: Gene Ontology annotations
Description: Catalysis of the reaction: S-adenosyl-L-methionine + histone H3 L-lysine (position 9) = S-adenosyl-L-homocysteine + histone H3 N6-methyl-L-lysine (position 9). This reaction is the addition of up to three methyl groups to the lysine residue at position 9 of the histone H3 protein.
Identifier: GO:0046974
Synonyms: histone H3K9 methylase activity; histone lysine N-methyltransferase activity (H3-K9 specific); histone methylase activity (H3-K9 specific); histone methyltransferase activity (H3-K9 specific); histone-H3K9 methyltransferase activity
Parent terms: is a protein-lysine N-methyltransferase activity; is a histone H3 methyltransferase activity
Child terms with annotated genes: histone H3K9me2 methyltransferase activity (4); histone H3K9 monomethyltransferase activity (3); histone H3K9 trimethyltransferase activity (5)
Aspect: molecular function
Evidence codes: IBA biological aspect of ancestor; IEA electronic annotation; ISS sequence or structural similarity

Genes annotated directly (4):
- SETDB1 (SET domain bifurcated histone lysine methyltransferase 1): enables, IBA; IEA
- SETDB2 (SET domain bifurcated histone lysine methyltransferase 2): enables, IBA; IEA
- SUV39H1 (SUV39H1 histone lysine methyltransferase): enables, IEA; ISS; IBA
- SUV39H2 (SUV39H2 histone lysine methyltransferase): enables, IEA; IBA

Genes annotated directly: enables, IEA (6):
- ASH1L (ASH1 like histone lysine methyltransferase)
- EHMT1 (euchromatic histone lysine methyltransferase 1)
- PRDM16 (PR/SET domain 16)
- PRDM2 (PR/SET domain 2)
- PRDM8 (PR/SET domain 8)
- SETD5 (SET domain containing 5)

Further genes annotated to more specific terms (4):
- A0AAA9SSU7
- PRDM9 (PR domain containing 9)
- EHMT2 (euchromatic histone lysine methyltransferase 2)
- G3X834
